Organism: Rattus norvegicus
Source: Rat Genome Database disease ontology annotations
Evidence codes: ISO sequence orthology

Genes annotated directly (5):
- Ctnnb1 (catenin beta 1): ISO from ClinVar PMID:11943721
- Flcn (folliculin): ISO from ClinVar PMID:12204536
- Men1 (menin 1): ISO from ClinVar
- Tsc1 (TSC complex subunit 1): ISO from ClinVar PMID:25741868
- Tsc2 (TSC complex subunit 2): ISO from ClinVar PMID:18414213

Disease: Angiofibroma
A benign neoplasm of fibrous tissue in which there are numerous small and large, frequently dilated, vascular channels. (Stedman, 25th ed)
Identifier: DOID:9000915
Synonyms: Angiofibromas
Parent terms: is a Vascular Tissue Neoplasms
